# Hcmv infection

Organism: Homo sapiens
Source: miEAA, MNDR precursor

microRNAs (415):
hsa-mir-148a, hsa-mir-933, hsa-mir-15b, hsa-mir-127, hsa-mir-425, hsa-mir-526b, hsa-mir-1231, hsa-mir-1322, hsa-mir-487b, hsa-mir-640, hsa-mir-589, hsa-mir-1303, hsa-let-7i, hsa-mir-22, hsa-mir-574, hsa-mir-619, hsa-mir-4257, hsa-mir-369, hsa-mir-302c, hsa-mir-520e, hsa-mir-520d, hsa-mir-137, hsa-mir-151b, hsa-mir-424, hsa-mir-335,
hsa-mir-614, hsa-mir-34c, hsa-mir-632, hsa-mir-662, hsa-mir-591, hsa-mir-93, hsa-mir-583, hsa-mir-513b, hsa-mir-196b, hsa-mir-510, hsa-mir-675, hsa-mir-608, hsa-mir-188, hsa-mir-190b, hsa-mir-766, hsa-mir-205, hsa-mir-18a, hsa-mir-346, hsa-mir-361, hsa-mir-493, hsa-mir-431, hsa-mir-378h, hsa-mir-548b, hsa-mir-135b, hsa-mir-518c,
hsa-mir-107, hsa-mir-30e, hsa-mir-648, hsa-mir-297, hsa-mir-1286, hsa-mir-17, hsa-mir-3151, hsa-mir-630, hsa-mir-657, hsa-mir-367, hsa-mir-381, hsa-mir-29a, hsa-mir-186, hsa-mir-638, hsa-mir-23a, hsa-mir-517a, hsa-mir-518e, hsa-mir-146a, hsa-mir-155, hsa-mir-301b, hsa-mir-384, hsa-mir-18b, hsa-mir-636, hsa-mir-1299, hsa-mir-182,
hsa-mir-208a, hsa-mir-27a, hsa-mir-450b, hsa-mir-659, hsa-mir-148b, hsa-mir-1207, hsa-mir-331, hsa-mir-1246, hsa-mir-552, hsa-mir-499b, hsa-mir-136, hsa-mir-376c, hsa-mir-595, hsa-mir-143, hsa-mir-187, hsa-mir-1234, hsa-mir-760, hsa-mir-448, hsa-mir-132, hsa-mir-622, hsa-mir-557, hsa-mir-491, hsa-mir-596, hsa-mir-629, hsa-mir-26b,
hsa-mir-718, hsa-mir-602, hsa-let-7g, hsa-mir-1224, hsa-mir-1296, hsa-mir-376b, hsa-mir-505, hsa-mir-2861, hsa-mir-34b, hsa-mir-511, hsa-mir-149, hsa-mir-1260a, hsa-mir-542, hsa-mir-411, hsa-mir-429, hsa-mir-197, hsa-mir-767, hsa-mir-765, hsa-mir-490, hsa-mir-612, hsa-mir-216b, hsa-mir-29c, hsa-mir-584, hsa-mir-616, hsa-mir-449b,
hsa-mir-1266, hsa-mir-432, hsa-mir-10a, hsa-mir-539, hsa-mir-374a, hsa-mir-370, hsa-mir-628, hsa-mir-548c, hsa-mir-140, hsa-mir-371a, hsa-mir-141, hsa-mir-195, hsa-mir-1202, hsa-mir-383, hsa-mir-200c, hsa-mir-363, hsa-mir-139, hsa-mir-202, hsa-mir-378b, hsa-mir-31, hsa-mir-324, hsa-mir-523, hsa-mir-378i, hsa-mir-320a, hsa-mir-520g,
hsa-mir-342, hsa-mir-372, hsa-mir-340, hsa-mir-508, hsa-mir-769, hsa-mir-338, hsa-mir-744, hsa-mir-655, hsa-mir-130b, hsa-mir-345, hsa-mir-302a, hsa-mir-519c, hsa-mir-571, hsa-mir-635, hsa-mir-658, hsa-mir-214, hsa-mir-518b, hsa-mir-660, hsa-mir-564, hsa-mir-190a, hsa-mir-504, hsa-mir-423, hsa-mir-582, hsa-mir-223, hsa-mir-378f,
hsa-mir-3196, hsa-mir-373, hsa-mir-377, hsa-mir-572, hsa-mir-302e, hsa-mir-3186, hsa-mir-323a, hsa-mir-3148, hsa-mir-567, hsa-mir-599, hsa-mir-922, hsa-mir-339, hsa-mir-1179, hsa-mir-497, hsa-mir-3940, hsa-mir-621, hsa-mir-409, hsa-mir-15a, hsa-mir-942, hsa-mir-222, hsa-mir-20a, hsa-mir-211, hsa-mir-625, hsa-mir-641, hsa-mir-483,
hsa-mir-150, hsa-mir-487a, hsa-mir-615, hsa-mir-605, hsa-mir-637, hsa-mir-1915, hsa-mir-885, hsa-mir-30d, hsa-mir-95, hsa-mir-1301, hsa-mir-145, hsa-mir-624, hsa-mir-379, hsa-mir-520a, hsa-mir-611, hsa-mir-33b, hsa-mir-610, hsa-mir-10b, hsa-mir-569, hsa-mir-600, hsa-mir-449a, hsa-mir-192, hsa-mir-98, hsa-mir-215, hsa-mir-519d,
hsa-mir-125a, hsa-mir-217, hsa-mir-452, hsa-mir-193b, hsa-mir-1297, hsa-mir-944, hsa-mir-378g, hsa-mir-451b, hsa-mir-1180, hsa-mir-320e, hsa-mir-499a, hsa-mir-603, hsa-mir-545, hsa-mir-522, hsa-mir-151a, hsa-mir-378c, hsa-mir-193a, hsa-mir-647, hsa-mir-1245a, hsa-mir-1228, hsa-mir-1273c, hsa-mir-520h, hsa-mir-1258, hsa-mir-506, hsa-mir-498,
hsa-mir-873, hsa-mir-1287, hsa-mir-208b, hsa-mir-652, hsa-mir-517c, hsa-mir-1247, hsa-mir-296, hsa-mir-302d, hsa-mir-525, hsa-mir-184, hsa-mir-577, hsa-mir-488, hsa-mir-503, hsa-mir-627, hsa-mir-221, hsa-mir-133b, hsa-mir-708, hsa-mir-298, hsa-mir-500b, hsa-mir-520b, hsa-mir-711, hsa-mir-502, hsa-mir-551a, hsa-mir-449c, hsa-mir-1227,
hsa-mir-519b, hsa-mir-191, hsa-mir-524, hsa-mir-206, hsa-mir-19a, hsa-mir-92b, hsa-mir-492, hsa-mir-501, hsa-mir-224, hsa-mir-527, hsa-let-7d, hsa-mir-378e, hsa-mir-212, hsa-mir-30b, hsa-mir-671, hsa-mir-181d, hsa-mir-654, hsa-mir-484, hsa-mir-299, hsa-mir-874, hsa-mir-134, hsa-mir-1183, hsa-mir-2110, hsa-mir-210, hsa-mir-617,
hsa-mir-32, hsa-mir-328, hsa-mir-185, hsa-mir-451a, hsa-mir-30a, hsa-mir-301a, hsa-mir-204, hsa-mir-1909, hsa-mir-152, hsa-mir-100, hsa-mir-198, hsa-mir-633, hsa-mir-455, hsa-mir-500a, hsa-mir-1236, hsa-let-7c, hsa-mir-20b, hsa-mir-27b, hsa-mir-544b, hsa-mir-1469, hsa-mir-518f, hsa-mir-758, hsa-let-7b, hsa-mir-183, hsa-mir-561,
hsa-mir-4306, hsa-mir-663a, hsa-mir-382, hsa-mir-362, hsa-mir-663b, hsa-mir-668, hsa-mir-520c, hsa-mir-147a, hsa-mir-646, hsa-mir-598, hsa-mir-590, hsa-mir-106a, hsa-mir-142, hsa-mir-144, hsa-mir-23b, hsa-mir-1471, hsa-mir-661, hsa-mir-489, hsa-mir-513c, hsa-mir-216a, hsa-mir-495, hsa-mir-494, hsa-mir-507, hsa-mir-650, hsa-mir-519e,
hsa-mir-532, hsa-mir-1271, hsa-mir-323b, hsa-mir-520f, hsa-mir-2355, hsa-mir-485, hsa-mir-33a, hsa-mir-1293, hsa-mir-593, hsa-mir-337, hsa-mir-938, hsa-mir-3163, hsa-mir-300, hsa-mir-302b, hsa-mir-642b, hsa-mir-365a, hsa-mir-199b, hsa-mir-575, hsa-let-7e, hsa-mir-544a, hsa-mir-375, hsa-mir-34a, hsa-mir-200b, hsa-mir-422a, hsa-mir-1249,
hsa-mir-935, hsa-mir-433, hsa-mir-1181, hsa-mir-592, hsa-mir-325, hsa-mir-1305, hsa-mir-1290, hsa-mir-154, hsa-mir-25, hsa-mir-28, hsa-mir-122, hsa-mir-570, hsa-mir-126, hsa-mir-1323, hsa-mir-200a, hsa-mir-374b, hsa-mir-302f, hsa-mir-147b, hsa-mir-454, hsa-mir-181c, hsa-mir-410, hsa-mir-99a, hsa-mir-1245b, hsa-mir-130a, hsa-mir-1275,
hsa-mir-1229, hsa-mir-421, hsa-mir-99b, hsa-mir-642a, hsa-mir-378a, hsa-mir-146b, hsa-mir-1827, hsa-mir-601, hsa-mir-96, hsa-mir-365b, hsa-mir-326, hsa-mir-1256, hsa-mir-21, hsa-mir-330, hsa-mir-106b
